Relations of Homo sapiens ZNF713 in curated interaction databases, through Pathway Commons

ZNF713 interacts with NEDD8-MDP1 (BioGRID) [PMID 33961781]; SERPINB8 (BioGRID) [PMID 33961781]; SORL1 (BioGRID) [PMID 33961781]; TRIM25 (BioGRID) [PMID 29117863]; TRIM28 (BioGRID) [PMID 33961781].